glycine transmembrane transporter activity
Homo sapiens, Gene Ontology annotations

Enables the transfer of glycine from one side of a membrane to the other. Glycine is aminoethanoic acid.

Identifier: GO:0015187
Parent terms: is a neutral L-amino acid transmembrane transporter activity; is a carboxylic acid transmembrane transporter activity
Child terms with annotated genes: glycine:sodium symporter activity (7); glycine:proton antiporter activity (1)
Aspect: molecular function
Evidence codes: IBA biological aspect of ancestor; IEA electronic annotation; IMP mutant phenotype; ISS sequence or structural similarity; TAS traceable author statement

Genes annotated directly (9):
- SLC25A38 (solute carrier family 25 member 38): enables, IMP PMID:27476175; IEA; IBA
- SLC32A1 (solute carrier family 32 member 1): enables, ISS; IBA; IEA
- SLC36A1 (solute carrier family 36 member 1): enables, IBA; IEA
- SLC36A2 (solute carrier family 36 member 2): enables, IBA; IEA
- SLC36A3 (solute carrier family 36 member 3): enables, IBA
- SLC38A5 (solute carrier family 38 member 5): enables, IMP PMID:11243884; IBA
- SLC6A20 (solute carrier family 6 member 20): enables, ISS (part of glycine import across plasma membrane; occurs in postsynaptic membrane)
- SLC6A9 (solute carrier family 6 member 9): enables, TAS (occurs in basolateral plasma membrane; part of intestinal villus of ileum; part of glycine import across plasma membrane; has start location external side of plasma membrane; has target end location cytoplasmic side of plasma membrane) PMID:11159884; ISS (occurs in forebrain); ISS (has target start location external side of plasma membrane; has target end location cytoplasmic side of plasma membrane; part of glycine import across plasma membrane; part of cell differentiation; occurs in erythroid progenitor cell); ISS (has target end location external side of plasma membrane; has target end location cytoplasmic side of plasma membrane; part of glycine import across plasma membrane); 1 more
- SLC7A8 (solute carrier family 7 member 8): enables, ISS (part of choroid plexus epithelial cell); IEA

Further genes annotated to more specific terms (6):
SLC38A1, SLC38A2, SLC38A4, SLC6A17, SLC6A19, SLC6A5
